# Isolated Atp Synthase Deficiency

Organism: Homo sapiens
Source: Harmonizome dataset DisGeNET Gene-Disease Associations
Set type: disease
Association: gene-disease associations curated from genetic association studies
Measurement: genetic association by data aggregation from genome-wide association and other genetic association studies

Genes (8):
ATP5F1A, ATP5F1D, ATPAF2, MT-ATP6, TMEM70, ATP5F1E, ATPAF1, MT-ATP8

Link: https://www.disgenet.org/browser/0/1/0/C4757950
